Organism: Homo sapiens
Source: Enrichr library PFOCR Pathways 2023
Set type: genes read from a pathway figure of a published paper
Resource: https://pfocr.wikipathways.org/

Genes (11):
ATF4, ATF6, EIF2A, ERLIN2, GDF15, HMGB1, JUN, LAMP3, SNAI1, TUSC3, ZEB1

Gene list: PMC7709275 F3
Study: PMC7709275
